L-alanine transmembrane transport
Gallus gallus, Gene Ontology annotations

The directed movement of L-alanine across a membrane by means of some agent such as a transporter or a pore.

Identifier: GO:1904557
Parent terms: is a L-alanine transport; is a L-alpha-amino acid transmembrane transport
Child terms with annotated genes: L-alanine import across plasma membrane (2)
Aspect: biological process
Evidence codes: IEA electronic annotation

Genes annotated directly (1):
- SLC38A4 (solute carrier family 38 member 4): involved in, IEA

Further genes annotated to more specific terms (1):
- SLC1A4 (solute carrier family 1 member 4)
